Organism: Homo sapiens
Source: DSigDB
Evidence: PubChem bioassay activity

Targets (1):
- ESR1 (estrogen receptor 1): Potency 26.6032 uM

Compound: propylthiouracil
